Xrcc6 (X-ray repair cross complementing 6)
Mus musculus, TFLink, small-scale evidence

Targets (3):
- Il2 (interleukin 2): inferred by curator [TRRUST]; PMID 17389650, 29087512
- Apaf1 (apoptotic peptidase activating factor 1): inferred by curator [TRRUST]; PMID 29087512, 20966962
- Bglap (bone gamma carboxyglutamate protein): inferred by curator [TRRUST]; PMID 29087512, 12145306
